Organism: Homo sapiens
Source: Harmonizome
Protein domains predicted for gene products based on sequence similarity to known domain signatures

MSH3, MSH6 (DNA mismatch repair protein MutS, N-terminal)
MAPKAP1 (Stress-activated map kinase interacting 1)
TIPIN (Replication fork protection component Swi3)
ZNF503, ZNF703 (Transcriptional repressor NocA-like)
TMEM183A, TMEM183BP (Transmembrane protein 183)
FUCA1 (Tissue alpha-L-fucosidase)
KCND1, KCND2, KCND3 (Potassium channel, voltage dependent, Kv4, C-terminal)
UQCRFS1 (Ubiquinol-cytochrome c reductase, iron-sulphur subunit)
EIF3B (Eukaryotic translation initiation factor 3 subunit B)
FTSJ3 (Ribosomal RNA methyltransferase, Spb1, C-terminal)
SRP19 (Signal recognition particle, SRP19 subunit)
ATP5F1D (ATPase, F1 complex, delta/epsilon subunit)
POLA1, POLD1, REV3L (DNA polymerase, palm domain)
VPS13A, VPS13C, VPS13D (Vacuolar protein sorting-associated protein 13)
RBFA (Ribosome-binding factor A domain)
RALGDS (Ral guanine nucleotide dissociation stimulator)
TRAPPC11 (Domain of unknown function DUF1683, C-terminal)
POLR3A (DNA-directed RNA polymerase III subunit RPC1)
FBXW12, NBAS, OLFM1, OLFM3, TBL3, VPS8 (Quinoprotein amine dehydrogenase, beta chain-like)
KATNA1, KATNAL1 (Katanin p60 subunit A1)
ATP6V1H (ATPase, V1 complex, subunit H, C-terminal)
DHTKD1, OGDH, OGDHL (2-oxoglutarate dehydrogenase E1 component)
SLC30A9, XPA (XPA C- terminal)
CCN2, CCN1, CCN3, CCN4, CCN6 (IGFBP-related, CNN)
AGTR1, AGTR2, RXFP4 (Angiotensin II receptor family)
MT-ND2, MT-ND4, MT-ND5 (NADH:quinone oxidoreductase/Mrp antiporter, membrane subunit)
AMER1, AMER2, AMER3 (Uncharacterised protein family FAM123)
HDGFL2, PSIP1 (Lens epithelium-derived growth factor (LEDGF))
HSFY2 (Heat shock transcription factor, Y-linked)
SNRPB, SNRPN (Small ribonucleoprotein associated, SmB/SmN)

Collection: InterPro Predicted Protein Domain Annotations
